Organism: Homo sapiens
Source: Enrichr library Jensen DISEASES
Set type: genes associated with a disease
Resource: http://diseases.jensenlab.org/

Genes (9):
RYR1, AHSA1, RP9, MSRB2, CLCN3, SCN4A, CNBP, CLCN1, NAV1

Gene set: Myotonia congenita
